# PMC6420765-12864 2019 5550 MOESM4 ESM.xlsx-R D9 Vs D15-Row Names CENPX

Organism: Homo sapiens
Source: Enrichr library Rummagene transcription factors
Set type: gene sets mined from supplementary tables of open-access papers
Resource: https://rummagene.com/

Genes (1425):
A1CF, AARS2, ABCA4, ABCC4, ABHD1, ABHD5, ABTB2, ACCS, ACOT13, ACSL6, ACSM3, ACTA1, ACTA2, ACTN2, ACTN3, ACTR5, ADAT3, ADGRB1, ADGRF3, ADM, ADPRHL1, ADSS1, AFP, AGBL2, AGBL4,
AGBL5, AGPAT1, AGPAT5, AHSG, AIF1L, AIG1, AJAP1, AKAP14, AKR1E2, AKT1S1, ALB, ALDH16A1, ALDH4A1, ALDOA, ALDOC, ALOX12, ALPL, ALS2, AMBP, AMDHD2, AMH, AMIGO2, ANAPC7, ANG, ANKFY1,
ANKRD16, ANKRD37, ANKS6, ANO2, ANO8, ANXA2, ANXA2P2, AP1G2, AP4S1, APBA2, APBB1, APBB2, APBB3, APLNR, APOC3, AQP1, AQP4, AQP5, ARAP3, ARF1, ARF4, ARFGEF3, ARHGEF2, ARMC6, ARMCX5,
ARPC3, ARRDC4, ARSB, ARSG, ASAH1, ASB2, ASF1B, ASGR2, ASL, ASS1, ATF3, ATF6B, ATG13, ATMIN, ATP1A2, ATP5F1C, ATP5PD, ATP6V1E1, ATP6V1F, ATP8A2, AUNIP, B2M, B3GALT6, B3GAT1, B3GNT2,
B3GNT4, BAALC, BAK1, BANP, BCKDHB, BCL11A, BCL2L1, BCL2L2, BDKRB2, BEND4, BEND7, BEST1, BET1L, BHLHE40, BIRC7, BLOC1S3, BLVRA, BLVRB, BMP2K, BNIP1, BNIP3, BNIPL, BOC, BOP1, BORCS8,
BPHL, BRCA1, BRD2, BRD8, BRD9, BRI3, BRINP1, BRIP1, BRSK1, BTBD6, C1QL1, C1S, C2CD4C, C5, CA11, CABP7, CACNA1A, CACNG1, CACNG7, CAMLG, CAMSAP1, CAPN13, CARS2, CAV1, CAVIN3,
CCDC142, CCDC150, CCDC157, CCDC18, CCDC50, CCDC57, CCDC61, CCDC81, CCHCR1, CCKBR, CCM2L, CCNB1IP1, CCND2, CCNF, CCNG2, CCNL2, CD34, CD9, CDC25B, CDC42EP3, CDC42EP5, CDC45, CDC6, CDCA3, CDCA4,
CDCA5, CDCA7, CDCA8, CDH24, CDK5RAP3, CDS2, CDT1, CDV3, CEL, CENPB, CENPK, CENPS, CENPS-CORT, CEP128, CEP89, CERS3, CFDP1, CFL2, CGA, CHAF1A, CHD1L, CHFR, CHMP2A, CHMP5, CHPT1,
CHRNA10, CHRNA5, CHRNB4, CHST11, CHST9, CHTF18, CHTF8, CINP, CIRSR, CIT, CKB, CKLF, CKM, CKMT1A, CKMT1B, CLBA1, CLCF1, CLDN10, CLDN23, CLK2, CLN3, CLN6, CLPTM1L, CLTRN, CMPK1,
CMTM5, CMTR1, CMYA5, CNIH2, CNKSR3, CNTNAP4, COL12A1, COL2A1, COL4A4, COMMD4, COMT, COPS2, COPZ2, CORO1A, CORT, COX14, COX17, COX4I2, COX6A2, COX7A1, COX7A2L, COX7B, CPNE2, CPT1C, CRIP3,
CRMP1, CRYAB, CRYL1, CSNK1G2, CSNK2B, CSRP3, CST3, CST6, CSTPP1, CTDSP1, CTNS, CTSL, CTSV, CTTNBP2NL, CTXN1, CUL4A, CUL5, CYB5R5, CYBC1, CYGB, CYP19A1, CYP1B1, CYP20A1, CYP26A1, CYP26C1,
CYP27A1, CYSRT1, CYSTM1, DAGLA, DBNDD1, DBNL, DCN, DDIT4L, DDX28, DDX39A, DELE1, DERPC, DES, DGCR8, DGKB, DGKI, DHX34, DLGAP2, DLX6, DMAP1, DMPK, DMTN, DMXL1, DNAAF10, DNAH2,
DNAJC22, DNAJC4, DNASE1, DOK3, DOLK, DPAGT1, DPEP3, DPP3, DRAM2, DTNA, DTX1, DTX3, DUS3L, DUSP5, DUSP6, DYNC2H1, DYNLL2, DYRK1B, DYRK4, E2F1, E2F2, E2F7, EEF2, EFCAB10, EFHD2,
EFNA3, EFS, EGLN3, EGR2, EHMT2, EI24, EIF1, EIF1B, ELANE, ELAPOR1, ELAVL2, EMILIN2, EMP3, ENG, ENHO, ENO2, ENOX2, ENSA, ENTPD6, ENTREP1, EP400, EPB41L2, EPHB4, EPHB6, EPN3,
EPOP, ERAL1, ERF, ERICH2, ESAM, ESD, ESPNL, ESS2, ESYT1, ETNPPL, ETS1, ETV4, ETV5, EVX1, EXO5, EXOC3, FABP3, FADS2, FAM110A, FAM162A, FAM174B, FAM181B, FAM184A, FAM20A, FAM219B,
FAM222A, FAM43A, FAM53A, FAM78B, FAM89A, FANCC, FANCG, FASTKD5, FAXC, FBXL14, FBXL16, FBXL19, FBXL22, FBXL6, FBXO10, FBXO46, FBXO5, FCER1A, FDXR, FES, FEZ1, FGF16, FGF19, FGF8, FGFBP3,
FHIP1B, FHIT, FHL2, FIBCD1, FIZ1, FJX1, FKBP1A, FKBP1C, FMNL3, FMOD, FNIP1, FOXA2, FOXA3, FOXC1, FOXC2, FOXF1, FOXF2, FOXH1, FOXI2, FOXI3, FOXM1, FOXN4, FRAS1, FRAT1, FRG1,
FRMD4A, FRMPD3, FRS3, FSD1, FSHR, FTMT, FUT1, FUT8, FXYD1, FXYD7, FYN, G0S2, GABARAPL2, GABBR1, GABRA2, GABRA3, GAD1, GADD45B, GALNT12, GALP, GAREM2, GASK1A, GATA2, GATB, GBA1,
GBE1, GCDH, GCK, GDAP1, GDF3, GEMIN4, GEMIN8, GFAP, GFOD2, GGACT, GID8, GINS3, GINS4, GJA3, GLB1L, GLB1L2, GLI3, GLIPR2, GLT1D1, GLT8D2, GLYCTK, GNAO1, GNG5, GNG5B, GOLGA3,
GPAT3, GPATCH3, GPC2, GPHA2, GPI, GPR137, GPR141, GPR161, GPR162, GPR19, GPR68, GPRIN2, GRHPR, GRIK5, GRPR, GRTP1, GSDME, GSPT2, GSTM2, GTPBP3, GUCD1, GUCY2D, GYG1, H1-2, H2AC4,
H2AC8, H2AX, H2BC5, HAAO, HAMP, HAS2, HASPIN, HAUS5, HAUS7, HCFC1R1, HCLS1, HDDC2, HEBP1, HECTD3, HEPACAM, HGH1, HHIPL2, HJURP, HLA-DMB, HLA-DOA, HLX, HMCN1, HMG20B, HMGA1, HMGCLL1,
HOOK2, HPGD, HPS6, HPX, HROB, HS3ST3A1, HSD17B11, HSDL2, HSPB2, HSPB3, HSPB8, HTR3A, HTRA1, HYLS1, ID4, IDO1, IER5, IFFO1, IFITM1, IFITM2, IFITM3, IFT140, IFTAP, IGF2, IGFBP6,
IGFL2, IGFL3, IGFL4, IGSF21, IGSF9, IGSF9B, IKBKE, IL17RC, IL6, ILF3, INHA, INKA2, INO80, INSL3, INSRR, INTS15, INTS7, INVS, IP6K2, IPO13, IQCC, IQGAP3, IRAG1, IRX1, IRX2,
IRX3, IRX5, ISG20L2, ISL1, ITPK1, JAG1, JAK3, JMJD8, KALRN, KANSL2, KAT5, KAT7, KATNB1, KCNC3, KCNC4, KCNG1, KCNK12, KCNMB1, KCNS3, KCP, KCTD14, KCTD15, KDELR1, KDELR2, KDF1,
KDM4D, KDM4E, KDM4F, KEL, KGD4, KIF14, KIF18B, KIF1A, KIF20B, KIF22, KIFBP, KIFC1, KIFC2, KLC2, KLF1, KLF15, KLF2, KLF8, KLHDC9, KLHL18, KLHL22, KLHL41, KLK11, KLK6, KLK7,
KPTN, KRI1, KRT15, KRT81, KRT86, L3MBTL1, LAMA1, LAMA4, LAMP1, LAYN, LBP, LCMT2, LCN2, LDB1, LDHA, LEMD1, LFNG, LGI2, LHX1, LHX5, LIMD2, LIN28A, LIN52, LINGO1, LIPT2,
LMO2, LMOD2, LOXL1, LPAR2, LPAR5, LPO, LRAT, LRFN4, LRGUK, LRP3, LRRC14, LRRC38, LRRC39, LRRC4, LRRC75A, LRRN4, LRRTM1, LRRTM4, LRTOMT, LRWD1, LSR, LTO1, LYSMD4, LZTS2, MAB21L4,
MACROH2A2, MALRD1, MAMDC4, MAN2B1, MANSC1, MAP10, MAP1LC3A, MAP3K10, MAPK10, MAPKAP1, MAPRE3, MARS1, MASP1, MASP2, MATCAP1, MAZ, MBD6, MCCC1, MCM2, MCM7, MCRS1, MCTS1, MDGA1, MDH2, MED12,
MEIS1, MEPCE, MESD, METTL22, METTL5, MEX3D, MFAP4, MFSD2B, MGAT5B, MGMT, MGST3, MICAL1, MID1IP1, MKI67, MLF1, MLIP, MLLT3, MMACHC, MMP15, MMP19, MNDA, MOB3B, MOG, MOK, MPC1,
MREG, MRI1, MRPL21, MRPL53, MRPL54, MRPS27, MSANTD2, MSGN1, MSL1, MTA2, MTARC2, MTERF4, MTG1, MTHFD2, MTUS2, MUS81, MUTYH, MVB12B, MVK, MXD1, MXD4, MYB, MYBL2, MYCN, MYH7B,
MYL2, MYL7, MYLK2, MYO15B, MYO19, MYO3B, MYO5C, MYOM2, MYOZ2, N4BP2L1, NAA20, NACAD, NAGLU, NAGPA, NAP1L2, NAV1, NCAM1, NCAPH, NDOR1, NDUFA1, NDUFB4, NDUFB5, NDUFV2, NEIL3, NEK8,
NELFCD, NEO1, NETO2, NFATC2IP, NFE2, NFKBID, NFU1, NHLH1, NHLRC1, NICN1, NINL, NKAIN4, NKX2-6, NLE1, NLRP12, NMB, NME5, NMNAT3, NMRK2, NOP2, NOP56, NPAS1, NPAS4, NPPA, NPPB,
NPY, NR6A1, NRDE2, NRGN, NRN1, NSD1, NSG1, NTM, NUCB2, NUDT21, NUDT6, NUP62, OGG1, OLIG3, OPTN, ORAI2, ORC1, OTUD5, OTX1, OTX2, OVOL2, P2RX5, P2RY1, P4HTM, PABIR3,
PABPC1, PABPC1L, PABPC3, PABPN1, PAFAH1B3, PAMR1, PANK3, PAQR4, PARP12, PARS2, PBX2, PCBP2, PCDH7, PCDHB14, PCDHB15, PCDHB5, PCED1A, PCED1B, PCNA, PCNX2, PCOLCE2, PCSK2, PCYT1B, PCYT2, PDE1B,
PDF, PDIK1L, PDLIM3, PDPN, PDZD4, PEBP4, PEG10, PEPD, PEX26, PFAS, PFN4, PGAP6, PGBD1, PGBD2, PGS1, PHC2, PHF12, PHTF2, PIANP, PIF1, PIGM, PIK3R3, PIMREG, PIWIL2, PKDCC,
PKMYT1, PKN3, PLAAT3, PLBD2, PLCXD3, PLEKHA6, PLEKHB1, PLEKHM1, PLN, PLP2, PLXNB1, PMEL, PML, PNKP, PNMA1, PNMA2, PNP, POC1A, PODNL1, PODXL2, POGK, POLD1, POLD3, POLE, POLL,
POLQ, POLR1F, POMGNT1, POMGNT2, POP5, POPDC3, POSTN, PPCDC, PPIB, PPIL3, PPIP5K1, PPM1N, PPOX, PPP1R1A, PPP1R1B, PPP1R3C, PPP4R1, PPT1, PPT2, PRAG1, PRCD, PRDM1, PRDX2, PRDX5, PRDX6,
PRELP, PRLR, PRMT6, PROCA1, PRPH2, PRR14, PRR22, PRR5L, PRRT1, PRRT2, PRSS1, PRSS2, PRSS3, PRSS35, PRSS3P2, PSKH1, PSMA6, PSMB8, PSME1, PSME3, PSMF1, PSORS1C2, PSRC1, PTGDS, PTGER1,
PTGES3, PTMA, PTPN13, PTPN6, PWWP2A, PXYLP1, PYCR3, PYGO2, PYHIN1, QARS1, QRICH2, RAB11A, RAB15, RAB20, RAB31, RAB3A, RAB40A, RAB40AL, RAB40B, RAC3, RAD51, RAD51D, RAD54L, RAMP1, RAP1GDS1,
RARRES1, RARRES2, RASGRF1, RASGRP4, RASIP1, RBBP8NL, RBFOX1, RBM15B, RBM48, RBM4B, RBP1, RBPMS, RCAN2, RCC1L, RCE1, RCOR2, REC8, RECQL5, REEP6, RELB, RFLNB, RFWD3, RFX5, RGL2, RGMA,
RGS10, RGS20, RGS9, RHBDL3, RIOX1, RIPPLY1, RMDN1, RMI2, RNASEH2A, RND1, RND2, RNF135, RNF182, RNF212, RNF7, RNFT2, RNPEPL1, ROBO3, RPAP1, RPE, RPEL1, RPF2, RPL22L1, RPL36A, RPL36AL,
RPS27L, RPS6, RPUSD1, RRAD, RRAGD, RRAS, RRM2B, RSPO4, RSRP1, RTN4RL2, RUFY3, RUNDC3A, RWDD1, RXRG, RYR3, S100A10, S100A14, S100A6, SACK1D, SACK1H, SALL1, SAMD14, SAMD3, SAMD4A, SANBR,
SAP18, SAT2, SAYSD1, SCAMP5, SCMH1, SCN2A, SCN7A, SCT, SDCBP2, SECTM1, SELENOK, SELENOV, SEMA3E, SEMA3F, SENP3, SEPTIN1, SERPINA1, SERPINB6, SERTM2, SEZ6L, SFRP5, SFXN2, SGK1, SGSM2, SH3GLB2,
SH3RF2, SH3YL1, SHC1, SHCBP1, SHISA4, SHISA6, SHISAL2B, SHMT1, SIKE1, SIX1, SIX5, SKA3, SKIDA1, SKP1, SLA2, SLC10A1, SLC13A4, SLC13A5, SLC1A4, SLC22A17, SLC25A13, SLC25A22, SLC25A23, SLC25A28, SLC25A29,
SLC25A34, SLC27A4, SLC28A2, SLC2A5, SLC2A6, SLC35A4, SLC35B2, SLC35F6, SLC35G2, SLC37A4, SLC38A7, SLC44A2, SLC45A1, SLC5A11, SLC5A6, SLC61A1, SLC6A9, SLC7A8, SLC9A9, SLIT2, SLX4, SMARCD1, SMIM20, SMOC1, SMPD1,
SMPD4, SMTNL1, SNAPC4, SNN, SNRNP40, SNRNP70, SNTG1, SNX11, SNX22, SOCS3, SOCS6, SOD3, SOST, SOX12, SOX17, SOX2, SOX21, SP2, SP5, SP7, SPATA2, SPC24, SPDL1, SPG7, SPHK2,
SPIRE2, SPNS2, SPRY4, SPRYD4, SPSB4, SPTSSB, SRF, SRL, SRSF6, SSR3, SST, SSTR2, ST3GAL2, ST6GALNAC5, STARD10, STAT2, STAT4, STIM2, STK25, STK36, STK40, STMN2, STN1, STRA6, STUM,
STX8, SUGT1, SUMF1, SUOX, SUPT3H, SUSD3, SUV39H1, SYF2, SYNE4, SYNGR2, SYT13, SYT17, SYT5, SZT2, TAGLN3, TATDN2, TBC1D10C, TBCA, TBL2, TBX1, TBXA2R, TBXT, TCAP, TCEA3, TCEAL1,
TCEAL3, TCEAL5, TCERG1L, TCF19, TCTA, TCTN2, TDG, TEDC2, TEKTIP1, TENM2, TEP1, TESC, TEX261, TFDP1, TFDP3, TFPI, TGFB3, TGFBI, TGFBRAP1, THAP12, TICRR, TIMM9, TIMP4, TJAP1, TK1,
TLCD3B, TLE3, TLR5, TM4SF1, TM6SF2, TM7SF2, TMC3, TMED3, TMEM120B, TMEM130, TMEM132C, TMEM139, TMEM171, TMEM176A, TMEM198, TMEM234, TMEM237, TMEM250, TMEM266, TMEM38A, TMEM40, TMEM59, TMEM63A, TMEM74, TMEM79,
TMEM80, TMOD1, TMPRSS11E, TMPRSS13, TMPRSS4, TMTC4, TNC, TNNT2, TNNT3, TNS2, TOE1, TOMT, TONSL, TOR1A, TOR1B, TP53I11, TP53I13, TPBG, TPCN2, TPD52L1, TPGS1, TPM1, TPPP3, TPX2, TRAF4,
TRAF5, TRAF7, TRAIP, TRAPPC14, TRIM17, TRIM38, TRIM45, TRIM46, TRIM63, TRIM9, TRIML2, TRIQK, TROAP, TRPM6, TSACC, TSEN54, TSGA10IP, TSKU, TSPAN12, TSPAN15, TSPAN17, TSPAN33, TTC12, TTC23, TTC9C,
TTLL5, TTLL6, TUBA4A, TUNAR, TXNIP, TXNL1, TYRO3, TYW1, TYW1B, U2AF2, UBB, UBTD2, UCHL1, UGGT1, UGT3A1, UGT3A2, ULK3, UNK, UQCRB, UQCRC2, USB1, USP21, USP35, USP6NL, VAMP5,
VDAC1, VDAC2, VEZT, VGLL1, VGLL2, VILL, VKORC1, VOPP1, VPREB3, VPS11, VPS16, VPS35L, VPS37C, VSIG10, VWC2, VWF, WDR33, WDR46, WDR77, WDR81, WDR90, WNT8A, WTAP, XRCC2, XRCC3,
XXYLT1, YIPF4, YPEL1, ZBTB14, ZBTB39, ZBTB40, ZBTB49, ZBTB7A, ZBTB7B, ZBTB9, ZC3H3, ZC3H4, ZCCHC12, ZCCHC18, ZDHHC16, ZDHHC19, ZDHHC6, ZFAND1, ZFHX2, ZFP36L2, ZFP41, ZFP62, ZFP64, ZFYVE26, ZGLP1,
ZIC2, ZKSCAN3, ZKSCAN4, ZKSCAN7, ZMAT1, ZMAT3, ZMAT4, ZMAT5, ZMYND8, ZNF124, ZNF136, ZNF202, ZNF219, ZNF239, ZNF267, ZNF277, ZNF282, ZNF3, ZNF362, ZNF418, ZNF429, ZNF431, ZNF444, ZNF45, ZNF48,
ZNF483, ZNF488, ZNF513, ZNF518B, ZNF574, ZNF579, ZNF606, ZNF609, ZNF623, ZNF653, ZNF668, ZNF670, ZNF672, ZNF689, ZNF7, ZNF771, ZNF786, ZNF836, ZNF841, ZNF852, ZNF865, ZNF880, ZNHIT3, ZSCAN21, ZWINT

Study: PMC6420765
